Organism: Mus musculus
Source: miEAA, GO Annotations indirect mature

microRNAs (138):
- mmu-miR-3064-5p
- mmu-miR-203-3p
- mmu-miR-466m-3p
- mmu-miR-677-5p
- mmu-miR-466n-5p
- mmu-miR-1896
- mmu-miR-15a-5p
- mmu-miR-466l-3p
- mmu-miR-703
- mmu-miR-706
- mmu-miR-466k
- mmu-miR-212-5p
- mmu-miR-10b-5p
- mmu-miR-329-3p
- mmu-miR-5110
- mmu-miR-466p-5p
- mmu-miR-463-3p
- mmu-let-7b-5p
- mmu-miR-96-5p
- mmu-miR-466a-5p
- mmu-miR-1a-3p
- mmu-miR-337-3p
- mmu-miR-3113-5p
- mmu-miR-467g
- mmu-miR-412-3p
- mmu-miR-298-5p
- mmu-miR-425-5p
- mmu-miR-466m-5p
- mmu-miR-129-5p
- mmu-miR-126a-3p
- mmu-miR-1b-5p
- mmu-miR-804
- mmu-miR-340-5p
- mmu-miR-466l-5p
- mmu-miR-17-5p
- mmu-miR-224-5p
- mmu-miR-124-3p
- mmu-miR-206-3p
- mmu-miR-466e-5p
- mmu-miR-186-5p
- mmu-miR-296-3p
- mmu-miR-665-3p
- mmu-miR-466o-3p
- mmu-miR-195a-5p
- mmu-miR-1949
- mmu-miR-876-5p
- mmu-miR-335-3p
- mmu-miR-297a-5p
- mmu-miR-452-3p
- mmu-miR-330-5p
- mmu-miR-7b-5p
- mmu-miR-324-3p
- mmu-miR-155-5p
- mmu-miR-24-3p
- mmu-miR-345-3p
- mmu-miR-1190
- mmu-miR-338-5p
- mmu-miR-654-3p
- mmu-miR-5135
- mmu-miR-466j
- mmu-miR-301b-3p
- mmu-miR-181a-5p
- mmu-miR-883a-5p
- mmu-miR-322-5p
- mmu-miR-466i-5p
- mmu-miR-326-3p
- mmu-miR-214-3p
- mmu-miR-362-3p
- mmu-miR-148b-3p
- mmu-miR-140-3p
- mmu-miR-541-5p
- mmu-miR-493-3p
- mmu-miR-1195
- mmu-miR-1960
- mmu-miR-19a-3p
- mmu-miR-2183
- mmu-miR-466c-3p
- mmu-miR-466e-3p
- mmu-miR-5116
- mmu-miR-184-3p
- mmu-miR-125b-2-3p
- mmu-miR-3108-5p
- mmu-miR-497a-5p
- mmu-miR-297b-3p
- mmu-miR-466b-3p
- mmu-miR-3089-5p
- mmu-miR-669b-5p
- mmu-miR-343
- mmu-miR-15b-5p
- mmu-miR-669m-5p
- mmu-miR-10a-5p
- mmu-miR-149-5p
- mmu-miR-466d-5p
- mmu-miR-1958
- mmu-miR-339-5p
- mmu-miR-19b-3p
- mmu-miR-1907
- mmu-miR-1894-5p
- mmu-miR-190a-5p
- mmu-miR-292a-5p
- mmu-miR-1187
- mmu-miR-30e-5p
- mmu-miR-200a-3p
- mmu-miR-1930-5p
- mmu-let-7e-5p
- mmu-miR-215-5p
- mmu-miR-16-5p
- mmu-miR-3076-5p
- mmu-miR-1906
- mmu-miR-3473c
- mmu-miR-3082-5p
- mmu-miR-742-3p
- mmu-miR-139-5p
- mmu-miR-152-3p
- mmu-miR-761
- mmu-miR-1968-5p
- mmu-miR-760-3p
- mmu-miR-466h-5p
- mmu-miR-148a-3p
- mmu-miR-34b-5p
- mmu-miR-466a-3p
- mmu-miR-3085-3p
- mmu-miR-758-3p
- mmu-miR-466p-3p
- mmu-miR-362-5p
- mmu-miR-290a-5p
- mmu-miR-877-5p
- mmu-miR-9-5p
- mmu-miR-31-5p
- mmu-miR-26a-5p
- mmu-miR-377-3p
- mmu-miR-133a-3p
- mmu-miR-466d-3p
- mmu-miR-182-5p
- mmu-miR-29b-1-5p
- mmu-miR-709
- mmu-miR-1983
- mmu-miR-1298-5p

microRNA set: substrate adhesion-dependent cell spreading (GO:0034446)
